Organism: Canis lupus familiaris
Source: Gene Ontology annotations
Aspect: biological process
Evidence codes: IBA biological aspect of ancestor; IEA electronic annotation; ISS sequence or structural similarity

Genes annotated directly (3):
- SLF2 (SMC5-SMC6 complex localization factor 2): involved in, IBA; IEA
- OOEP (oocyte expressed protein): involved in, ISS
- FOXM1 (forkhead box M1): involved in, IBA; IEA

Genes annotated directly: involved in, IEA (13):
ZCWPW1, RAD50, SPIRE2, LOC119877539, WRAP53, LOC119868036, MGMT, SPIRE1, SIRT6, SLF1, ATM, MRE11, DYRK1A

Further genes annotated to more specific terms (27):
SMCHD1, RIF1, PARP1, PRKDC, EPC2, PRMT1, SKP2, MRGBP, MAD2L2, MORF4L2, CREBBP, FANCB, SHLD1, VPS72, MBTD1, PELI1, BRD8, PNKP, PARP3, RUVBL2, KMT5C, EP400, HDGFL2, RUVBL1, ING3,
DMAP1, CYREN

GO term: positive regulation of double-strand break repair
Any process that activates or increases the frequency, rate or extent of double-strand break repair.
Identifier: GO:2000781
Parent terms: is a positive regulation of DNA repair; is a regulation of double-strand break repair
Regulates: positively regulates double-strand break repair
Child terms with annotated genes: positive regulation of double-strand break repair via homologous recombination (21); positive regulation of double-strand break repair via nonhomologous end joining (10)
